Set: regulation of localization (GO:0032879)
Species: Drosophila melanogaster
Database: FlyEnrichr library GO Biological Process GeneRIF
Set type: genes linked to the term through PubMed papers that mention both

Genes (10):
- Apc2 (Adenomatous polyposis coli 2)
- brat (brain tumor)
- Ced-12 (Ced-12)
- cno (canoe)
- fra (frazzled)
- numb (numb)
- pon (partner of numb)
- Rap1 (Rap1 GTPase)
- shg (shotgun)
- spg (sponge)
